Atf2 (activating transcription factor 2) (part 1 of 2)
Mus musculus, UniBind robust binding sites

Method: ChIP-seq peaks with a well-placed motif match, within 1000 bases of a transcription start site; from most of the collection's experiments

Genes with a site, most supported first (5402):
Gm28095, Lmbrd1, Prim2, 1700001G17Rik, Actr1b, Inpp4a, ENSMUSG00000102231, Eif5b, Txndc9, Il1r1, Ercc5, Wdr75, Slc39a10, Stk17b, Ccdc150, Coq10b, ENSMUSG00000103030, Hspd1, Hspe1, ENSMUSG00000061863, Sumo1, Nop58, Fastkd2, Mdh1b, Apol7d,
Fn1, Xrcc5, Rpl37a, Aamp, Pnkd, Ctdsp1, Cnppd1, Retreg2, Zfand2b, Glb1l, Stk16, Dnajb2, Rhbdd1, Cops7b, Atg16l1, Ugt1a7c, Ugt1a6b, Ugt1a6a, Hjurp, Gm36970, Ndufa10, Pask, Ppp1r7, Stk25, Gm28536,
Dtymk, D2hgdh, Fam174a, Phlpp1, Gm20753, Vps4b, Clasp1, Nckap5, Ppp1r15b, Gm26616, Gm38140, Klhl12, Gm37935, Lmod1, Csrp1, Gm9687, Ptgs2os2, Tpr, Odr4, Swt1, Trmt1l, Nmnat2, Tor1aip1, Tor1aip2, Gm36975,
Klhl20, Pigc, Gm38304, Mir199a-2, Dnm3os, Prrc2c, Slc19a2, ENSMUSG00000103383, Tiprl, Mpc2, Dcaf6, Gm37982, Hsd17b7, 3110045C21Rik, Atf6, Fcrlb, Ndufs2, Ufc1, Casq1, Tagln2, Vsig8, Drc8, Dusp10, 1700056E22Rik, Gm37800,
Eprs1, Gm38268, Rrp15, ENSMUSG00000097784, Atf3, D730003I15Rik, Gm37168, A130010J15Rik, Hsd11b1, Gm38036, Cnksr3, Ginm1, Hivep2, Tnfaip3, Vnn3, Enpp3, Hint3, Tspyl4, Tube1, Fam229b, Traf3ip2, Gm16364, Amd1, ENSMUSG00000090708, Afg1l,
Mcm9, Dnajb12, Hnrnph3, Pbld2, 4930543I11Rik, Zfp365, Zwint, Slx9, Rrp1, Hacl2, Ptbp1, E130317F20Rik, Sbno2, Midn, Tcf3, Csnk1g2, Oaz1, Sgta, Eef2, Dapk3, ENSMUSG00000053603, Apba3, Mrpl54, ENSMUSG00000112110, Gm4924,
Tdg, Txnrd1, Gm15990, Ttc41, Gm48195, Igf1, ENSMUSG00000112222, Arl1, Gm4925, Scyl2, 1500026H17Rik, Hal, Tmcc3, 2310039L15Rik, Btg1, Gm8633, Csrp2, Tbc1d15, ENSMUSG00000112716, Cdk4, Tspan31, A730063M14Rik, Os9, Dctn2, Mars1,
ENSMUSG00000086499, Baz2a, Rbms2, Pan2, Myl6, Esyt1, Gm29585, Rpl41, Rab5b, Bloc1s1, Ddx56, Ogdh, H2az2, Snora9, Snhg15, Tbrg4, C1d, Spred2, Rab1a, Cct4, Pus10, Pex13, Gm12094, Acyp2, ENSMUSG00000085772,
Ttc1, Ebf1, Gm37695, Zfp62, Hnrnph1, Trappc2b, Sec24a, Ube2b, Gm12204, ENSMUSG00000093006, 9530068E07Rik, Hspa4, Uqcrq, Slc22a4, Zfp692, Sh3bp5l, Zfp672, Iba57, Dhrs7b, Aldh3a2, B9d1, ENSMUSG00000060808, ENSMUSG00000087120, Ndel1, Rpl26,
Ctc1, Cntrob, Trappc1, Eif4a1, Polr2a, Med31, 4930563E22Rik, Zzef1, Cyb5d2, Mnt, Glod4, Mrm3, Timm22, Tmigd1, Coro6, Ift20, Tnfaip1, Lgals9, Wsb1, ENSMUSG00000084969, Ccl2, Gm17268, Cct6b, Zfp830, Ap2b1,
Taf15, Ppm1d, Rnft1, Spag9, Ankrd40, Kat7, Gm11520, Atp5mc1, Pnpo, Sp2, Psmb3, Cwc25, Snora21, Rpl23, Ormdl3, Gm12359, Casc3, Rara, Igfbp4, ENSMUSG00000086163, Fkbp10, Stat3, Atp6v0a1, Plekhh3, Becn1,
Rnd2, Dusp3, Cfap97d1, Hdac5, Mir8101, Tmub2, Ubtf, Slc25a39, Grn, ENSMUSG00000086162, Nmt1, Plcd3, Acbd4, Hexim1, Mrc2, Tanc2, Taco1, ENSMUSG00000085255, Ddx42, Ccdc47, Ftsj3, Psmc5, Tex2, Cdc42ep4, Rpl38,
Fdxr, H3f3b, Prcd, Cyth1, Cbx8, Gaa, Mrpl12, Pycr1, Cenpo, Ptrhd1, Wdcp, Ttc32, Gm48558, Gm36495, Dld, Dus4l, Cog5, Hbp1, 5430401H09Rik, Nampt, Atxn7l1, F730043M19Rik, Polr1f, Ifrd1, Gm7008,
Mir1938, Dnajb9, Mir5627, Pnpla8, Gm47096, Scfd1, Nubpl, Cfl2, ENSMUSG00000113209, Mettl28, Srp54a, Ralgapa1, ENSMUSG00000046747, ENSMUSG00000092949, Mbip, Pnn, Mia2, Rps29, ENSMUSG00000099021, ENSMUSG00000105788, ENSMUSG00000106279, Lrr1, ENSMUSG00000099250, ENSMUSG00000105145, ENSMUSG00000105398,
Timm9, 2700049A03Rik, Daam1, Pcnx4, Dhrs7, Ppm1a, Trmt5, Slc38a6, Gm39473, Rhoj, Wdr89, Fntb, Churc1, Rad51b, Zfyve26, Zfp36l1, Sipa1l1, Acot2, Aldh6a1, Lin52, Fcf1, Arel1, Ylpm1, Fos, Flvcr2,
Ttll5, Erg28, Tgfb3, Gm48008, Irf2bpl, Gm6566, Gm48296, Gm10433, Glrx5, ENSMUSG00000113722, Atg2b, Gskip, Ccnk, Setd3, Ppp2r5c, Gm19605, Hsp90aa1, Tecpr2, Cinp, Gm48405, Trmt61a, Esyt2, Gm48079, ENSMUSG00000053499, Klf6,
Idi1, Gm48574, Gtpbp4, B3galnt2, A530046M15Rik, H2bc11, H2ac11, ENSMUSG00000105433, Abt1, H4c8, Gm11335, H3c6, H4c3, H4c1, BC005537, Gm11382, 4930447K03Rik, ENSMUSG00000114525, Txndc5, Bloc1s5, Gm47400, Hivep1, 5033430I15Rik, Atxn1, Kif13a,
4930471G24Rik, ENSMUSG00000097375, Gm37238, Bicd2, Cenpp, Nol8, Higd2a, Nop16, Rnf44, Ubqln1, Naa35, Gm47602, Ctsl, Slc71a2, ENSMUSG00000110393, Zfp712, ENSMUSG00000114516, Gm28557, Zfp458, Zfp457, Zfp595, Gm17039, Gm28044, Zfp953, Zfp874a,
Gm38307, Zfp874b, Zfp58, Zfp87, Gm26965, Zfp748, 9430065F17Rik, Zfp729a, ENSMUSG00000114923, Zfp493, Zfp273, Mrpl36, Zfp72, Cast, Ell2, ENSMUSG00000114125, Arb2a, ENSMUSG00000114554, Homer1, Gfm2, Nsa2, Tnpo1, Kdg4, Srek1, Gm47851,
Nln, Adamts6, ENSMUSG00000042590, Gpbp1, Rpp14, Cep15, Gm49355, Nudt13, Gm32307, Actr8, Ghitm, Gm17173, Txndc16, Gpr137c, Psmc6, Cgrrf1, ENSMUSG00000061510, Lgals3, Atg14, 4930538L07Rik, Gm49302, 4930447J18Rik, Parp2, Rpph1, Rnase10,
Zfp219, Gm49086, Mettl3, Oxa1l, Prmt5, Ipo4, Tinf2, Gm49067, Pspc1, Cdadc1, Nup58, ENSMUSG00000102151, Dleu2, Xkr6, Pinx1, Nudt18, Lpar6, Gpalpp1, Nufip1, Tsc22d1, Sugt1, Diaph3, Cln5, Spry2, Rimoc1,
Gm2093, Nup155, Brix1, Rad1, Amacr, Golph3, 1810049J17Rik, Zfp622, Trio, Laptm4b, Ywhaz, Ebag9, Eif3h, Ext1, Has2os, Tbc1d31, Trib1, ENSMUSG00000098308, Efr3a, Ndrg1, ENSMUSG00000091412, Slc45a4, Zfp623, Oplah, Eif3d,
Gga1, Micall1, Pla2g6, Maff, Tomm22, Rpl3, ENSMUSG00000105167, Mief1, Mrtfa, 4930483J18Rik, 8430426J06Rik, Xpnpep3, St13, Aco2, Phf5a, Snu13, Srebf2, Pnpla3, Mir6392, Tbc1d22a, Tubgcp6, Dennd6b, Ncaph2, Lmf2, Gm49173,
Wnt1, Prkag1, Tuba1b, Tuba1a, Gm49450, 4930578M01Rik, Tuba1c, Gm25897, ENSMUSG00000090500, AU021063, Krt80, Tns2, Prr13, Calcoco1, Cbx5, Hnrnpa1, Copz1, Zfp263, Cdip1, Ubald1, Hapstr1, Litaf, Rsl1d1, 2610020C07Rik, Mpv17l,
Pdxdc1, Mzt2, Top3b, Mapk1, Ap2m1, Abcf3, Gm15760, Polr2h, Map3k13, 1300002E11Rik, Senp2, Etv5, Bcl6, Gm37419, Lpp, ENSMUSG00000116793, Wdr53, Fbxo45, Itgb5, ENSMUSG00000086324, Kpna1, Wdr5b, Cox17, ENSMUSG00000095464, Ccdc191,
Qtrt2, Naa50, Gtpbp8, Ift57, Nfkbiz, Rpl24, Gm28037, ENSMUSG00000102101, Pcnp, Abi3bp, Tbc1d23, Cmss1, Cldnd1, Hspa13, Nrip1, Btg3, Gm49226, Adamts5, Ltn1, Il10rb, Cryzl1, Rcan1, Dop1b, Zbtb21, Synj2,
Sft2d1, 4930506C21Rik, Gm49987, Prkn, Pacrg, Map3k4, 4732491K20Rik, Thbs2, Wdr27, 1600012H06Rik, Tbp, Psmb1, Riok2, Gm53028, Ppp2r1a, Gm49761, Zfp677, Zfp948, Zfp760, ENSMUSG00000098164, 9530082P21Rik, Atp6v0c, Tedc2, Rnps1, D330041H03Rik,
Tbl3, Uqcc4, Ciao3, Rab40c, Luc7l, Dusp1, Ergic1, Atp6v0e, Kifc5b, ENSMUSG00000117575, Btbd9, Gm50240, Akap8l, Cenpq, Mmut, Tnfrsf21, ENSMUSG00000089849, Cdc5l, B230354K17Rik, Gtpbp2, Mrpl2, Klc4, Gm20517, Bysl, Med20,
Mocs1, Gm20540, Rab5a, Sgo1, Zfp119b, Sh3gl1, Dpp9, Ticam1, Lonp1, Gtf2f1, ENSMUSG00000109739, Pja2, Tgif1, Myl12a, Gm49909, Ypel5, Lbh, Gm25406, Ltbp1, Cebpz, Ndufaf7, Galm, Gemin6, Thada, Ppm1b,
1110020A21Rik, Prepl, Camkmt, Prkce, Rhoq, ENSMUSG00000117414, Crem, Svil, Zfp438, Thoc1, Taf4b, Rnf125, Nol4, Zfp35, Ammecr1l, Iws1, Fam53c, Sil1, Gm50149, Paip2, Gm50163, Ube2d2a, Tmco6, ENSMUSG00000065145, Taf7,
Gm29994, Lars1, Lox, Phax, Aldh7a1, Dctn4, Fbxo38, Spink10, Txnl1, Wdr7, Nars1, Rnmt, Mims1, Adnp2, Slc66a2, Tmx3, Ppp6r3, Chka, 2010003K11Rik, Rce1, Rbm14, Gm21992, Gm54420, Sf3b2, Gm50203,
Eif1ad, Banf1, Kat5, Rela, Neat1, ENSMUSG00000043488, ENSMUSG00000098974, ENSMUSG00000098986, Cdca5, Zfpl1, Ppp2r5b, Sf1, Prdx5, Trmt112, Esrra, Cox8a, Slc3a2, Wdr74, Hnrnpul2, Ttc9c, Lrrn4cl, Tut1, Fth1, Fads3, Ccdc86,
Mrpl16, Patl1, Dtx4, ENSMUSG00000086213, 2410080I02Rik, Klf9, Gm50300, Zng1, Smarca2, Rfx3, Spata6l, Cdc37l1, Brd10, Gm50373, Sgms1, Atad1, Stambpl1, A830019P07Rik, Hectd2, Kif11, Myof, Sorbs1, Tctn3, Entpd1, Zdhhc16,
Exosc1, Pi4k2a, Got1, Cutc, Cox15, Cwf19l1, Gsto2, Add3, ENSMUSG00000118369, Ablim1, Trub1, Cacul1, ENSMUSG00000092655, Rpp38, Cdnf, Msantd7, Hspa14, Stam, Stamos, Arl5b, Nsun6, Man1b1, Ralgds, Setx, Cercam,
Zer1, Kyat1, Uck1, Slc25a25, Pip5kl1, ENSMUSG00000075405, St6galnac6, Nr6a1, Ppp6c, Zeb2, Zeb2os, ENSMUSG00000098566, Gm13470, ENSMUSG00000085357, Tnfaip6, Baz2b, ENSMUSG00000086603, Scn2a, Dhrs9, Bbs5, Ppig, Calcrl, Ctnnd1, Ypel4, Cnot12,
Cstpp1, Ambra1, ENSMUSG00000085976, Alkbh3os1, Trim44, Nat10, Arl14ep, Kif18a, Lin7c, Spred1, Gm28183, Gm36979, Gm13986, Bmf, Ccdc9b, Rpusd2, Knl1, Rad51, Rmdn3, Dnajc17, Zfyve19, Chac1, Ino80, Ehd4, Mapda,
Lcmt2, Serf2, Usp8, Tmem87b, Polr1b, Ap5s1, ENSMUSG00000082044, Gm14052, Pcna, ENSMUSG00000087377, Mkks, Slx4ip, Gm56450, Tasp1, Flrt3, Xrn2, Apmap, Entpd6, Trib3, Mcts2, Tm9sf4, Map1lc3a, Trp53inp2, Rbm39, Ralgapb,
Oser1, ENSMUSG00000099632, Serinc3, 0610039K10Rik, Slpi, Ctsa, Neurl2, Zfp335, Zfp335os, Cse1l, Gm11476, Gm11475, Gm14321, ENSMUSG00000087684, Adnp, Mocs3, Dpm1, ENSMUSG00000093752, Nfatc2, Zbp1, Tpd52l2, Prpf6, Zbtb10, Snx16, Mynn,
Ndufb5, Mrpl47, Acad9, Plk4, ENSMUSG00000105297, Slc7a11, Nhlrc3, Proser1, Gm5641, Dclk1, Mbnl1, Gm34240, Mlf1, Map9, Fbxw7, Slc25a44, Ssr2, Arhgef2, Pmvk, Il6ra, Gm42809, Ltap1, Ubap2l, Gm53012, Rab13,
Snx27, Pogz, Vps72, Ensa, Adamtsl4, H4c14, Gm38227, ENSMUSG00000087610, Pde4dip, Wars2, Csde1, Bcas2, Rbm15, Strip1, ENSMUSG00000078604, Ahcyl1, Gstm5, 4933431E20Rik, Gstm2, Ampd2, Taf13, Stxbp3, Alg14, Cnn3, Gm42928,
Gm42929, Mettl14, Camk2d, Gm43765, Larp7, Zgrf1, Egf, Ostc, Aimp1, Tbck, Ints12, Gstcd, Cenpe, Trmt10a, Mttp, Eif4e, Mir1956, Rpl9-ps8, Ccn1, ENSMUSG00000097183, Ptgfr, Gm43618, Dnajb4, Ankrd13c, Pnisr,
ENSMUSG00000087049, Casp8ap2, Tzmp1, Topors, Aptx, Dnaja1, Mir207, Nfx1, Ubap1, Dctn3, Tesk1, Rnf38, Zcchc7, Slc25a51, Trmo, Nr4a3, Gm12511, Pakap, Slc31a1, Fkbp15, Prpf4, Cdc26, Pole3, 4933430I17Rik, Trim32,
Tle1, Nfib, Rraga, Haus6, ENSMUSG00000054351, Cdkn2b, Caap1, Jun, Jak1, Gm12798, Pde4b, Magoh, Coa7, Osbpl9, Nsun4, Mast2, Ccdc17, C530005A16Rik, Dynlt4, Btbd19, Plk3, ENSMUSG00000087807, Cdc20, Rlf, Trit1,
Inpp5b, Stk40, Thrap3, Zmym6, Smim12, Snora16a, Snhg12, ENSMUSG00000105911, Sesn2, Gm12981, Zfp593, Pafah2, Syf2, Clic4, Eloa, ENSMUSG00000066178, Cdc42, ENSMUSG00000101493, Usp48, Mul1, Tmco4, Rcc2, Crocc, Szrd1, Epha2,
Phf13, Mib2, 5031425E22Rik, ENSMUSG00000086769, Abcf2, Rheb, Prkag2, 2900005J15Rik, Galntl5, Galnt11, Insig1, Gm26608, Dnajb6, ENSMUSG00000053121, Selenoi, Slc5a6, Atraid, ENSMUSG00000101678, Gtf3c2, Ift172, Zfp512, ENSMUSG00000106950, Rbks, Babam2, Gm43852,
Ywhah, Uvssa, Nelfa, Rnf4, Nop14, Grk4, Acox3, Grpel1, 2210406O10Rik, Gm43020, ENSMUSG00000029089, Ppargc1a, Lias, Rpl9, Tmem33, Gm40314, Guf1, ENSMUSG00000107291, Atp10d, Ociad1, Ppat, Paics, Cox18, Ankrd17, Gm19619,
Rchy1, Thap6, ENSMUSG00000088949, Art3, 2010109A12Rik, Ccni, Cops4, ENSMUSG00000087786, Slc10a6, Aff1, Zfp644, Gm28039, Ccdc18, Tmed5, Golga3, ENSMUSG00000086247, Galnt9, Srrd, Hps4, Mmab, Mvk, Coq5, Prkab1, Tbx3, Tmem116,
Erp29, Ift81, P2rx4, 4932422M17Rik, Mlxip, Gm15747, Vps33a, Hcar2, Vps37b, ENSMUSG00000106261, Cdk2ap1, Tmed2, Ubc, Gm10382, Psph, Cct6a, Chchd2, Gusb, Sbds, Tyw1, ENSMUSG00000072573, Abhd11, Baz1b, Styxl1, Mdh2,
Ywhag, Prkrip1, Vgf, Ufsp1, Mir8116, Trip6, Mepce, Zcwpw1, Cox19, Zfand2a, Wipi2, Fscn1, Zdhhc4, ENSMUSG00000089889, Tecpr1, Gm43267, Pdap1, Bud31, Ptcd1, Cpsf4, Atp5mf, 4930573C15Rik, Gm42791, 5930430L01Rik, Uspl1,
Mm2pr, Medag, Gm43598, Rfc3, Vps50, Bet1, Thsd7a, St7, Gm42852, Ing3, Ndufa5, Asb15, Pot1a, Rbm28, Garin1b, Calu, Ahcyl2, Ube2h, 1700095J07Rik, Lncpint, Lrguk, Cald1, Nup205, Creb3l2, Zc3hav1,
Ubn2, Ndufb2, Gm16272, Braf, Ssbp1, Zyx, Tcaf1, Osbpl3, Cycs, 5430402O13Rik, Hnrnpa2b1, Cbx3, Skap2, Gm44077, Hoxa1, Hotairm1, ENSMUSG00000098537, Hoxa5, Tax1bp1, Gm43966, Creb5, Gars1, Ppm1k, Herc6, Lancl2,
Mad2l1, Gm25260, E230016M11Rik, Gadd45a, Rpia, Sh2d6, Capg, Retsat, Elmod3, Gm44202, Snrpg, 1600020E01Rik, Mxd1, Snrnp27, Aplf, E230015B07Rik, Klf15, ENSMUSG00000097693, 1810044D09Rik, Ccdc174, Gm44712, ENSMUSG00000097462, ENSMUSG00000045095, Slc25a26, Gm43953,
Trnt1, Brpf1, Emc3, Fancd2, Tmcc1, Aicda, Necap1, Spsb2, Zfp384, Ing4, Gm44597, ENSMUSG00000030337, Ccnd2, ENSMUSG00000056771, Tead4, Itfg2, ENSMUSG00000107946, Clec2d, Olr1, Gabarapl1, ENSMUSG00000097675, Smim10l1, Dusp16, Cdkn1b, Gprc5a,
H2aj, ENSMUSG00000105415, Mgst1, Gm31108, Stk38l, Tfpt, Prpf31, Rps9, Rdh13, Ube2s, Epn1, Peg3, Usp29, ENSMUSG00000098657, Clcn4, Mir5620, Zfp446, Chmp2a, Nop53, ENSMUSG00000093249, Napa, Kptn, Prkd2, Opa3, Fosb,
Tomm40, Gm16184, Pinlyp, Xrcc1, Rps19, Atp1a3, Zfp574, Gsk3a, Cic, Snrpa, Actmap, Coq8b, Pld3, 2310022A10Rik, Akt2, Psmc4, Zfp36, Yif1b, Zfp940, Gm26554, 1700020L13Rik, Wdr62, Hspb6, Proser3, Mir9769,
Rbm42, Haus5, Gm21982, Pepd, Pop4, Gm28453, Zfp619, Gm33989, Zfp788, Josd2, Emc10, Garin5a, Scaf1, Ppfia3, Mtag2, Gm45619, Snrnp70, Gys1, Ruvbl2, Plekha4, Ppp1r15a, ENSMUSG00000110357, Sphk2, Rpl18, Ldha,
Gm14377, Gm27252, Klf13, Mphosph10, Mcee, Isg20, Abhd2, ENSMUSG00000108387, Polg, ENSMUSG00000108599, Gm44974, Prc1, E230029C05Rik, Ccdc89, Crebzf, Rab30, ENSMUSG00000074024, Ddias, Prcp, Nars2, C230038L03Rik, Myo7a, Gm44507, Emsy, Rps3,
Snord15a, Rab6a, Mrpl48, Clpb, Pgap2, Nup98, Rrm1, Tmem41b, Zfp143, ENSMUSG00000073867, Rnf141, Tead1, ENSMUSG00000085945, Snord14a, Rps13, Gm44777, Gm45236, Ccp110, Lyrm1, Dcun1d3, Il4ra, Katnip, Gtf3c1, Eif3c, Gm25579,
Ppp4c, Aldoa, Tlcd3b, Ino80e, Hirip3, Cd2bp2, Mylpf, Tbc1d10b, Dctpp1, Zfp747, Zfp764l1, Rnf40, Cfap119, Zfp629, Gm39090, Kat8, Zfp696, Tacc2, Acadsb, Ikzf5, Oat, Inpp5a, Bet1l, Ric8a, Gm45785,
Tssc4, Dhcr7, Tpcn2, Mrgprf, Pex11g, Xab2, Pet100, Ccl25, Elavl1, Gm7461, Gm6410, Shcbp1, 3930402G23Rik, Mcf2l, Cln8, Plat, Tcim, Letm2, ENSMUSG00000043794, Erlin2, Eif4ebp1, Tti2, Snord13, Rbpms, AI429214,
B430010I23Rik, Fat1, ENSMUSG00000110409, Ufsp2, Cfap96, Irf2, Gm16675, Hmgb2, Clcn3, Palld, Tma16, Naf1, Zfp868, Zfp869, Zfp963, Ndufa13, Tssk6, Uba52, Kxd1, Ell, ENSMUSG00000080058, Colgalt1, Zfp617, Tmem38a, Smim7,
Hmox1, Mcm5, Prmt9, Anapc10, Abce1, Rnf150, Rfx1, C330011M18Rik, D8Ertd738e, Mri1, Yju2b, Rad23a, Fbxw9, A230103J11Rik, Mylk3, Gpt2, Adcy7, Aktip, Crnde, Nudt21, Ogfod1, Gm15890, Ciapin1, Coq9, Cfap20,
Cnot1, 4930513N10Rik, Pard6a, Acd, Dus2, Ddx28, Txnl4b, Dhx38, Hp, Dhodh, Ist1, Atxn1l, Wdr59, Gabarapl2, Adat1, Cmc2, Cenpn, Gins2, ENSMUSG00000097773, ENSMUSG00000097812, Ankrd11, Rpl13, ENSMUSG00000064450, Dpep1, Tcf25,
Def8, Nup133, Gm45890, Gm45746, Kbtbd3, Aasdhppt, Dcun1d5, Dync2h1, Birc2, Cep57, Fam76b, Mre11a, Ankrd49, Zfp426, Ppan, Keap1, Ilf3, Prkcsh, Odad3, Zfp809, Matcap2, Chek1, Ccdc15, Gm30373, Usp2,
Nlrx1, Slc37a4, Gm26306, Ift46, Ube4a, Sidt2, Pafah1b2, Ncam1, Sdhd, Timm8b, Fdxacb1, Cfap68, Ddx10, Skic8, Neil1, Commd4, Edc3, Pkm, ENSMUSG00000095956, ENSMUSG00000052143, Gm36033, Rpl4, Zwilch, Snapc5, Map2k1,
Snx1, Rora, Polr2m, Rfx7, 4930509E16Rik, Rsl24d1, Gm48677, Elovl5, Gsta13, Cox7a2, Cdc50a, 4930429F24Rik, ENSMUSG00000111774, U2surp, Gm28424, Rnf7, Zbtb38, Slc25a36, Amotl2, Cdv3, Aste1, Nek11, Rassf1, Ip6k2, Uqcrc1,
Shisa5, Camp, Map4, Dlec1, Oxsr1, Wdr48, Gm2449, Ss18l2, ENSMUSG00000092042, Gm47117, Gm47136, Gm47137, 1110059G10Rik, Kif15, Gm47159, Sacm1l, Fyco1, Clcn5, Ccdc22, Gm36995, Pqbp1, Timm17b, Rbm3, Rbm3os, Ftsj1,
Gm14493, 5730405O15Rik, Usp9x, Ddx3x, Fundc1, Usp11, Uxt, A230072C01Rik, Zfp182, Nkrf, Zdhhc9, Mtm1, Idh3g, Ssr4, ENSMUSG00000015290, Slc10a3, Fam90a1b, Apoo, Taf1, Ogt, Gm14860, Pgk1, Apool, Gla, Hnrnph2,
Armcx3, Gprasp1, Armcx5, Tceal8, Rbm41, Tsc22d3, Pak3, Il13ra2, Phf8, Huwe1, Mbtps2, Siah1b, Rab9, Gm1720, Tmsb4x, Rb1cc1, ENSMUSG00000090031, ENSMUSG00000097797, Rrs1, Adhfe1, Gm15818, Arfgef1, Lactb2, Eya1, Rdh10,
Rpl7, Ube2w, Gm38342, Eloc, D030040B21Rik, ENSMUSG00000102766, Phf3, Ptp4a1, Dst, Gm28415, Gm38049, ENSMUSG00000102202, Uggt1, Ankrd23, Cox5b, Unc50, Coa5, Snord89, Gm37347, AI597479, Tgfbrap1, Uxs1, Tpp2, Col5a2, Gm28906,
Gm18303, Gm28319, Cavin2, Nabp1, Gm17767, Stat1, Gls, Inpp1, Osgepl1, 1700066M21Rik, 4930558J18Rik, Maip1, Tyw5, Aox1, Clk1, Orc2, Gm15834, Flacc1, Cflar, Stradb, Trak2, Mpp4, Als2, Nbeal1, Klf7,
Idh1, Atic, ENSMUSG00000099707, ENSMUSG00000093956, ENSMUSG00000093843, Gm29358, Cnot9, Usp37, Abcb6, Ankzf1, Atg9a, Ptprn, Dnpep, Gmppa, Chpf, Tmem198, Stk11ip, Scg2, Slc16a14, Mir8096, Pde6d, Eif4e2, Neu2, Sag, Ugt1a8,
Gm15373, Sh3bp4, Cops8, Gm28199, Per2, Gm29101, Hdac4, Ankmy1, Capn10, Mterf4, Gm28535, Septin2, Hdlbp, Sept2, Ppip5k2, Pam, ENSMUSG00000100247, Serpinb5, Dsel, Ptpn4, Dbi, ENSMUSG00000101791, Slc35f5, Ubxn4, Eif2d,
Srgap2, Fam72a, Nucks1, Zbed6, Zc3h11a, Prelp, Btg2, Tmem183a, Adipor1, Kdm5b, Ube2t, Elf3, Timm17a, Gm28883, Gm37799, Gm37101, Gm5833, Uchl5, Ro60, Gm29170, Prg4, Ivns1abp, ENSMUSG00000100954, Rnf2, ENSMUSG00000100357,
Rnasel, C230024C17Rik, Acbd6, Tor3a, Angptl1, Gm28693, Sec16b, Cop1, Gm37731, Mrps14, Zbtb37, Gas5, Gm26224, Gm22357, Gm22489, Cenpl, Dars2, Prdx6, Gm29500, Gm16548, Nme7, Blzf1, Gm37184, Adcy10, Pou2f1,
Gm26665, Tada1, Gm20711, Nuf2, Ddr2, Gm37502, ENSMUSG00000053925, Dusp12, Gm26620, Gm10522, Fcgr4, Mpz, Sdhc, Tomm40l, B4galt3, Ppox, ENSMUSG00000094668, Alyref2, ENSMUSG00000091993, Ncstn, Copa, Pex19, Pigm, Fh1, Exo1,
Adss2, Gm38300, Tfb2m, Cnst, Cdc42bpa, Coq8a, Tmem63a, Ephx1, Gm37406, Lbr, Degs1, 1700047M11Rik, ENSMUSG00000102234, Gm37069, Gm37542, Disp1, BC085271, Mia3, ENSMUSG00000104419, Rab3gap2, Bpnt1, ENSMUSG00000097261, Gm37491, Kctd3, Ppp2r5a,
Ints7, Dtl, Gm38118, G0s2, Gm32250, Cr1l, Mthfd1l, Akap12, Ccdc170, B430219N15Rik, Ppil4, Gm25410, Sash1, Gm48728, 4930598N05Rik, Gm31904, Rab32, Utrn, B230208H11Rik, Ltv1, Gm24343, Gm48844, Gm47710, Heca, Ccdc28a,
ENSMUSG00000096977, Ifngr1, Mtfr2, Ahi1, Hbs1l, Sgk1, ENSMUSG00000097352, Gm47843, Slc18b1, Gm15271, Gm25016, Akap7, Gm40617, Gm48215, Cenpw, Zup1, Calhm6, Gm47485, Tspyl1, Marcks, Gm24889, Rev3l, Traf3ip2os1, Gtf3c6, ENSMUSG00000065870,
Snord3a, Cdk19, Wasf1, Cdc40, Cd164, Cep57l1, Sesn1, Snx3, Bend3, Atg5, Gm48061, Gm5950, Prep, Ascc3, Nus1, Serinc1, Lims1, Ranbp2, Ccdc138, Rpl27a-ps1, ENSMUSG00000112058, Sar1a, ENSMUSG00000112581, Tysnd1, Hk1,
Hk1os, Supv3l1, 4930507D05Rik, Vps26a, Ddx50, Ccar1, Slc25a16, Gm25862, Mypn, Reep3, Jmjd1c, Ado, Rhobtb1, A930033H14Rik, Bicc1, Mif, Col18a1, Dnmt3l, Pdxk, ENSMUSG00000112021, Cdc34, Wdr18, Tmem259, ENSMUSG00000095615, Atp5f1d,
Fam174c, Gamt, Gm15122, Rps15, Apc2, Adamtsl5, Lmnb2, Gadd45b, Gng7, Zfr2, Mfsd12, Dohh, Zfp938, Glt8d2, Aldh1l2, Gm37908, Tcp11l2, Ric8b, Pwp1, Prdm4, Fbxo7, ENSMUSG00000097692, 1810014B01Rik, Hsp90b1, ENSMUSG00000092686,
ENSMUSG00000054027, Gm16235, Mybpc1, Slc17a8, Actr6, Slc25a3, Tmpo, Nedd1, Gm32468, Gm18391, Nr2c1, Gm16155, Mir7211, Cep83, Cep83os, Cradd, Socs2, Gm48507, Gm48884, Dusp6, Gm34921, Gm36997, Ccdc59, Mettl25, Otogl,
Gm29685, Osbpl8, Rab21, ENSMUSG00000112301, Cct2, Lyz2, Cpsf6, ENSMUSG00000096357, Slc35e3, Rap1b, Gm47480, Gm15910, Lemd3, ENSMUSG00000111926, Gm35865, Kics2, Tsfm, Mettl1, Eef1akmt3, Gm4178, Dtx3, Mbd6, ENSMUSG00000092593, Ddit3, ENSMUSG00000092384,
LOC139637967, R3hdm2, Nab2, ENSMUSG00000040195, ENSMUSG00000087163, Spryd4, Apon, Il23a, Gm23241, Cnpy2, Cs, Zc3h10, Rps26, Pym1, Tmem198b, Ormdl2, Sarnp, Tmt1b, Limk2, Inpp5j, 4921536K21Rik, Dusp18, Tcn2, Gm11032, Gm11961,
Xbp1, Aebp1, Gck, Gm11967, Ppia, ENSMUSG00000086839, Purb, Ccm2, Upp1, Zpbp, Fignl1, Vstm2a, Sec61g, Fbxo48, Eldr, Ppp3r1, Pno1, Dnaaf10, Gm12022, Meis1, Gm37439, Slc1a4, Sertad2, Lgalsl, Gm12037,
Peli1, Ugp2, Gm12043, Rel, Rtn4, Eml6, Bod1, Fgf18, Npm1, Rars1, Mat2b, ENSMUSG00000045877, Ltc4s, Gm12200, Clk4, Msantd5l, Phykpl, Jade2, Ppp2ca, Skp1, Vdac1, Aff4, Il13, Mir7671, Slc22a5,
Slc22a21, Rapgef6, Tnip1, Anxa6, Atox1, Larp1, 2810021J22Rik, Rnf187, Trim17, H2ac25, H2bc26, ENSMUSG00000106175, Mrpl55, 2610507I01Rik, Flcn, ENSMUSG00000087249, Mir6921, Gm12265, Tom1l2, Drc3, Alkbh5, Natd1, Usp22, Gm45605, Epn2,
Ulk2, Akap10, Gm12273, Specc1, Ubb, Trim16, Tvp23b, ENSMUSG00000086677, Pmp22, ENSMUSG00000085532, Zkscan6, Adprm, Sco1, Gas7, Slc25a35, Aurkb, Tmem107, Snord118, Per1, 9130213A22Rik, Aloxe3, Rnf227, Kdm6b, Fxr2, Gm12309,
Mir1934, Tnfsf13, Dhx33, Pimreg, ENSMUSG00000084599, Ggt6, Cluh, Pafah1b1, Mettl16, Mir6926, Sgsm2, Dph1, Serpinf1, Gm12336, Prpf8, Inpp5k, Myo1c, Gosr1, Cpd, Nsrp1, Mir423, Abhd15, Pipox, Phf12, Eral1,
Fam222b, Supt6, Sdf2, Spag5, Unc119, Vtn, Sarm1, Nos2, Nf1, Tefm, Rhot1, Zfp207, Rffl, Slfn9, ENSMUSG00000064856, Dusp14, Acaca, Mrm1, Usp32, Appbp2, Appbp2os, Med13, Gm11478, Vmp1, Ptrh2,
Cltc, Dhx40, Utp18, Mbtd1, Rsad1, Slc35b1, Gm29477, Phb1, ENSMUSG00000085578, 4833417C18Rik, Snf8, Copz2, Cdk5rap3, D030028A08Rik, Pip4k2b, Mir8102, B230217C12Rik, Gm11631, Med1, Cdk12, Pgap3, Mien1, Gm12352, Nr1d1, Cdc6,
Smarce1, Eif1, P3h4, Acly, Dnajc7, Nkiras2, Coasy, Coa3, Cntd1, Psme3, Rpl27, Nbr1, Brca1, Arl4d, Mpp2, Rundc3a, Gpatch8, Fzd2, Hexim2, Gosr2, C130046K22Rik, Kansl1, Gm22000, Smarcd2, Snord104,
Gm22711, ENSMUSG00000105884, Polg2, Cep95, Ddx5, Kpna2, Pitpnc1, Gna13, Amz2, Arsg, Prkar1a, Abca8b, Sox9, ENSMUSG00000020624, Mtnap1, Vcf1, 1700092K14Rik, Btf3-ps13, Nat9, Cdr2l, Nt5c, Jpt1, Slc25a19, Tmem94, Unk,
Wbp2, Trim65, Mrpl38, Ubald2, St6galnac1, Septin9, Tnrc6c, Tmc6, Birc5, Usp36, Lgals3bp, Gm11752, Mir1932, Rptor, Oxld1, Ccdc137, Slc25a10, Mafg, Dcxr, Fasn, Gm11773, Csnk1d, Wdr45b, Rab40b, Fn3krp,
Tbcd, Metrnl, Rab10os, Rab10, Dtnb, Dnajc27, 2900045O20Rik, Atad2b, Ldah, Rhob, Gm46323, Gm48774, Trib2, ENSMUSG00000097580, Gm36372, Grhl1, Klf11, Gm47705, Sox11, Trappc12, Tmem18, Gm25408, Gm48809, ENSMUSG00000112171, Gm18726,
Sypl1, 4933406C10Rik, ENSMUSG00000092931, Bzw2, Ankmy2, Immp2l, Gm36971, Strn3, Heatr5a, ENSMUSG00000064489, ENSMUSG00000064663, ENSMUSG00000096349, Baz1a, Gm20403, Gm24296, Ppp2r3c, Prorp, Gemin2, Fbxo33, Klhl28, Togaram1, Mis18bp1, Mgat2, Sos2, Sav1,
Frmd6, ENSMUSG00000113900, Actr10, Arid4a, 3110056K07Rik, Gm48143, D830013O20Rik, Hif1a, Snapc1, Syne2, Pals1, Vti1b, 9430078K24Rik, ENSMUSG00000112545, Gm47874, Susd6, Gm47941, Srsf5, ENSMUSG00000112880, S2bpcox16, Synj2bp, Gm17191, ENSMUSG00000091947, Gm48242, Psen1,
Gm47681, Numb, Acot4, ENSMUSG00000113475, Gm40474, ENSMUSG00000113776, Mideas, Zfp410, Gm47484, Fam161b, Coq6, Eif2b2, Gm46369, ENSMUSG00000113940, Jdp2, Gm47863, Ift43, Gpatch2l, Gstz1, Ahsa1, Vipas39, ENSMUSG00000106561, Slirp, ENSMUSG00000079036, Dio2,
Gm26512, Tshr, Sel1l, ENSMUSG00000064412, Galc, Gm47439, Kcnk10, Eml5, Gm47132, Foxn3, Psmc1, Gm10432, Ppp4r3a, D130020L05Rik, Fbln5, Lgmn, Golga5, Lyset, Moap1, Prima1, Otub2, Ddx24, Serpina3a, Gm47650, ENSMUSG00000088789,
Bdkrb2, Papola, Slc25a47, Wars1, Wdr25, Gm47980, B830012L14Rik, Gm47187, ENSMUSG00000113361, Gm26912, Ankrd9, Gm48248, Klc1, Zfyve21, Xrcc3, A530016L24Rik, Tmem179, Siva1, ENSMUSG00000103898, Clba1, ENSMUSG00000104422, Ighv1-67, Zfp386, Sp4, Akr1e1,
ENSMUSG00000094772, Gm35413, Larp4b, Gm48888, Lgals8, Gm48783, Tbce, Ggps1, Arid4b, Gli3, ENSMUSG00000097806, Inhba, Gm48444, ENSMUSG00000087872, Stard3nl, Gm42683, Epdr1, Zscan12, Zscan26, Zfp184, Gm11280, ENSMUSG00000104750, H2bc6, ENSMUSG00000080741, H2bc4,
H2ac6, ENSMUSG00000104997, Hfe, Gm11343, ENSMUSG00000085603, Gmnn, Sox4, Gm11369, Uqcrfs1, ENSMUSG00000085620, Foxc1, Gm11384, 1700011B04Rik, Gm48703, Fars2, Lyrm4, Gm47730, Rreb1, Cage1, Gm48056, Gm47348, Pak1ip1, A730081D07Rik, Tmem14c, Gm10790,
Tbc1d7, Gm47683, Gm34276, Jarid2, Dtnbp1, Gm47460, Fam8a1, Nup153, Rnf144b, Gm36346, Ptpdc1, Fam120a, Ninj1, Card19, Ippk, Spin1, Secisbp2, Gm37872, ENSMUSG00000113399, ENSMUSG00000113737, Nfil3, Ror2, ENSMUSG00000063166, Cltb, Prelid1,
Fam193b, Caml, Idnk, Gm48295, Isca1, ENSMUSG00000089875, Gm35333, Ctla2b, Gm49392, Ctla2a, Gm49391, ENSMUSG00000076246, Zfp935, ENSMUSG00000113257, Gm47586, Zfp367, Gm47513, Habp4, Cdc14b, Uqcrb, Ramacl, Zfp708, Zfp759, Zfp729b, Zfp738,
ENSMUSG00000044081, Zfp65, Ice1, Lpcat1, Clptm1l, Pdcd6, Sdha, Ccdc127, Lrrc14b, ENSMUSG00000112964, Erap1, ENSMUSG00000086743, Rhobtb3, Slf1, 2210408I21Rik, 9330111N05Rik, Gm4211, Cox7c, ENSMUSG00000089940, Vcan, Atg10, Zfyve16, Tent2, Jmy, Gm15907,
Lhfpl2, Polk, Cert1, Enc1, ENSMUSG00000092116, Bdp1, Rad17, ENSMUSG00000052293, ENSMUSG00000078941, Slc30a5, Gm47533, ENSMUSG00000064455, Gm16416, Trappc13, Trim23, Shld3, AI197445, Zswim6, Ercc8, Ndufaf2, Pde4d, Plk2, Gm48876, Il31ra, Mtrex,
Dhx29, Arl15, A430090L17Rik, Parp8, Gm18945, Mrps30, ENSMUSG00000097411, Hmgcs1, Pdhb, Acox2, Fam107a, Atxn7, Psmd6, Il3ra, Gm48860, Oxsm, Gm47794, Ngly1, Top2b, Nr1d2, Nid2, Ecd, Fam149b, Sec24c, Chchd1,
ENSMUSG00000097577, Samd8, ENSMUSG00000114352, Slmap, Arf4, ENSMUSG00000090861, Gm48004, Selenok, Rft1, Itih4, Gm49252, Hacl1, Btd, Gm49387, Galnt15, Dph3, Oxnad1, Mapk8, A630023A22Rik, Gm7778, Glud1, Shld2, Mmrn2, Gpr15lg, Gm15765,
Gnpnat1, ENSMUSG00000115275, Fermt2, ENSMUSG00000086124, ENSMUSG00000115410, Gm18811, Wdhd1, Socs4, Gm49150, Fbxo34, ENSMUSG00000115571, Gm49303, ENSMUSG00000021846, Gm49307, Klhl33, Osgep, Apex1, Pip4p1, Gm49342, Pnp, Rnase4, Ang, Rnase2b, Rnase2a, Chd8
